transcription initiation at RNA polymerase I promoter
Caenorhabditis elegans, Gene Ontology annotations

A transcription initiation process that takes place at a RNA polymerase I gene promoter. Ribosomal RNAs (rRNA) genes are transcribed by RNA polymerase I.

Identifier: GO:0006361
Synonyms: transcription initiation from Pol I promoter; transcription initiation from RNA polymerase I promoter
Parent terms: is a DNA-templated transcription initiation; part of transcription by RNA polymerase I
Child terms with annotated genes: RNA polymerase I preinitiation complex assembly (3)
Aspect: biological process
Evidence codes: IBA biological aspect of ancestor; IEA electronic annotation; NAS non-traceable author statement

Genes annotated directly (12):
- rpac-19 (putative DNA-directed RNA polymerases I and III subunit RPAC2): involved in, NAS PMID:36941254
- rpac-40 (DNA-directed RNA polymerases I and III subunit RPAC1): involved in, NAS PMID:36941254
- rpb-10 (DNA-directed RNA polymerases I, II, and III subunit RPABC5): involved in, NAS PMID:36941254
- rpb-12 (DNA-directed RNA polymerases I, II, and III subunit RPABC4): involved in, NAS PMID:36941254
- rpb-5 (DNA-directed RNA polymerases I, II, and III subunit RPABC1): involved in, NAS PMID:36941254
- rpb-6 (putative DNA-directed RNA polymerases I, II, and III subunit RPABC2): involved in, NAS PMID:36941254
- rpb-8 (putative DNA-directed RNA polymerases I, II, and III subunit RPABC3): involved in, NAS PMID:36941254
- rpoa-1 (DNA-directed RNA polymerase I subunit RPA1;DNA-directed RNA polymerase subunit): involved in, NAS PMID:36941254
- rpoa-12 (DNA-directed RNA polymerase subunit): involved in, NAS PMID:36941254
- rpoa-2 (DNA-directed RNA polymerase I subunit RPA2 homolog): involved in, NAS PMID:36941254
- rpoa-49 (RNA polymerase I associated factor, A49-like protein): involved in, NAS PMID:36941254
- tif-1A (RNA polymerase I-specific transcription initiation factor tif-1A): involved in, IEA; IBA

Complexes and other annotated entities (1):
- DNA-directed RNA polymerase I complex: involved in, NAS PMID:36941254

Further genes annotated to more specific terms (2):
F23H11.2, Y48E1B.3
